Hypoxia-inducible factor 1 alpha (HIF-1A)
Therapeutic Target Database, clinical trial target

Gene: HIF1A
Synonyms: bHLHe78; Transcription factor HIF-1; PASD8; PAS domain-containing protein 8; Member of PAS protein 1; MOP1; Hypoxia-inducible transcription factor (HIF)-1; Hypoxia-inducible factor 1-alpha; Hypoxia-inducible factor 1 A; Hypoxia inducible factor 1; HIF1-alpha; HIF1 alpha; HIF-1alpha; HIF-1-alpha; HIF-1 alpha; Class E basic helix-loop-helix protein 78; Basic-helix-loop-helix-PAS protein MOP1; ARNT-interacting protein; ARNT interacting protein
Function: Under hypoxic conditions, activates the transcription of over 40 genes, including erythropoietin, glucose transporters, glycolytic enzymes, vascular endothelial growth factor, HILPDA, and other genes whose protein products increase oxygen delivery or facilitate metabolic adaptation to hypoxia. Plays an essential role in embryonic vascularization, tumor angiogenesis and pathophysiology of ischemic disease. Heterodimerizes with ARNT; heterodimer binds to core DNA sequence 5'-TACGTG-3' within the hypoxia response element (HRE) of target gene promoters. Activation requires recruitment of transcriptional coactivators such as CREBBP and EP300. Activity is enhanced by interaction with both, NCOA1 or NCOA2. Interaction with redox regulatory protein APEX seems to activate CTAD and potentiates activation by NCOA1 and CREBBP. Involved in the axonal distribution and transport of mitochondria in neurons during hypoxia. Functions as a master transcriptional regulator of the adaptive response to hypoxia.

Drugs by highest clinical status
Phase 4: HIF-1alpha (inhibitor)
Phase 3: IT-101 (inhibitor)
Phase 2: 2-Methoxyestradiol (modulator)
Phase 1: PX-478 (inhibitor); EZN-2968 (modulator); ENMD-1198 (inhibitor)
Patented: Pyrrolidine carboxamide derivative 1 (inhibitor)
